# miRNA catabolic process (GO:0010587)

Organism: Gallus gallus
Source: miEAA, GO Annotations indirect mature

microRNAs (2):
gga-let-7a-5p, gga-let-7b
